Organism: Homo sapiens
Source: Harmonizome dataset NURSA Protein-Protein Interactions
Set type: interacting protein
Association: protein-protein associations by co-occurrence of proteins in complexes recovered using IP-MS
Measurement: protein complex by immuno-precipitation followed by mass spectrometry

Genes (4):
MRGBP, TRRAP, EP400, YEATS4

Set: BRD8
bromodomain containing 8. The protein encoded by this gene interacts with thyroid hormone receptor in a ligand-dependent manner and enhances thyroid hormone-dependent activation from thyroid response elements. This protein contains a bromodomain and is thought to be a nuclear receptor coactivator. Multiple alternatively spliced transcript variants that encode distinct isoforms have been identified. [provided by RefSeq, Jul 2014] (NCBI Entrez Gene Database, 10902)
Link: http://www.ncbi.nlm.nih.gov/gene/10902
